Organism: Homo sapiens
Source: Probes & Drugs

Targets (7):
- ALDH1A1 (aldehyde dehydrogenase 1 family member A1): biochemical pActivity 5.3
- CYP1A2 (cytochrome P450 family 1 subfamily A member 2): biochemical pActivity 5.1
- CYP2C19 (cytochrome P450 family 2 subfamily C member 19): biochemical pActivity 6.05
- CYP2C9 (cytochrome P450 family 2 subfamily C member 9): biochemical pActivity 4.85
- CYP2D6 (cytochrome P450 family 2 subfamily D member 6 (gene/pseudogene)): biochemical pActivity 5.0
- CYP3A4 (cytochrome P450 family 3 subfamily A member 4): biochemical pActivity 5.45
- SMN1 (survival of motor neuron 1, telomeric): biochemical pActivity 4.55

Compound: WAY-309610
